Gene list: conflict
Species: Homo sapiens
Database: Harmonizome dataset GeneRIF Biological Term Annotations
Set type: biological term
Association: gene-biological term associations from literature-supported statements describing functions of genes
Measurement: association by literature curation

Genes (8):
- OXTR (oxytocin receptor)
- OXT (oxytocin/neurophysin I prepropeptide)
- COMT (catechol-O-methyltransferase)
- SLC6A4 (solute carrier family 6 member 4)
- CHEK2 (checkpoint kinase 2)
- ZNF804A (zinc finger protein 804A)
- MLXIPL (MLX interacting protein like)
- MAOA (monoamine oxidase A)
